Organism: Homo sapiens
Source: miEAA, miRPathDB GO Biological process mature

microRNAs (1):
- hsa-miR-96-5p

microRNA set: dopamine receptor signaling pathway
